BBX (BBX high mobility group box domain containing)
Homo sapiens, TFLink, small- and large-scale evidence

Targets (2):
GALNT14, TAS2R13
